Compounds and their targets, Probes & Drugs
Organism: Homo sapiens
Each line gives the genes, then the name.

MTNR1B (agonist; biochemical pActivity 10.4); MTNR1A (agonist; biochemical pActivity 10.1) -> TIK-301
MTNR1B (agonist; biochemical pActivity 12.0); MTNR1A (biochemical pActivity 7.77; cellular pActivity 7.26) -> UCM1014
MTNR1B (agonist; biochemical pActivity 5.48); MTNR1A (partial agonist; biochemical pActivity 4.97) -> ICOA-13
MTNR1B (agonist; biochemical pActivity 7.27) -> PBI-8192
MTNR1B (agonist; biochemical pActivity 9.2; cellular pActivity 9.19); MTNR1A (agonist; biochemical pActivity 9.1; cellular pActivity 9.09) -> UCM 793
MTNR1B (agonist; biochemical pActivity 9.4; cellular pActivity 9.33); MTNR1A (agonist; biochemical pActivity 10.2; cellular pActivity 10.44) -> EFPPEA
MTNR1B (agonist; biochemical pActivity 9.5; cellular pActivity 9.04); MTNR1A (cellular pActivity 7.39) -> BOMPPA
MTNR1B (agonist; biochemical pActivity 9.75); MTNR1A (agonist; biochemical pActivity 9.65) -> GR 196429
MTNR1B (antagonist; biochemical pActivity 6.9; cellular pActivity 6.83); MTNR1A (antagonist; biochemical pActivity 8.85; cellular pActivity 8.41) -> S26131
MTNR1B (antagonist; biochemical pActivity 7.1; cellular pActivity 7.12); MTNR1A (biochemical pActivity 6.26) -> PD047748
MTNR1B (antagonist; biochemical pActivity 8.0); MTNR1A (antagonist; biochemical pActivity 6.9) -> UCM 724
MTNR1B (biochemical pActivity 10.02; cellular pActivity 9.29); MTNR1A (biochemical pActivity 10.38; cellular pActivity 10.82) -> Nedemelteon
MTNR1B (biochemical pActivity 6.13); MTNR1A (biochemical pActivity 5.29); CYP2D6 (biochemical pActivity 4.0) -> Methoxytryptophol
MTNR1B (biochemical pActivity 6.5); MTNR1A (biochemical pActivity 6.31) -> NAS
MTNR1B (biochemical pActivity 6.97) -> PD217197
MTNR1B (biochemical pActivity 8.37); MTNR1A (biochemical pActivity 7.52) -> N-(3-Benzooxazol-7-yl-propyl)-acetamide
MTNR1B (biochemical pActivity 8.39); MTNR1A (biochemical pActivity 8.85) -> AH 001
MTNR1B (biochemical pActivity 8.43); MTNR1A (biochemical pActivity 8.0) -> PD186844
MTNR1B (biochemical pActivity 8.64); MTNR1A (biochemical pActivity 8.05) -> PD187130
MTNR1B (biochemical pActivity 8.74); MTNR1A (biochemical pActivity 8.18) -> PD186845
MTNR1B (biochemical pActivity 9.12); MTNR1A (biochemical pActivity 7.2) -> PD084079
MTNR1B (cellular pActivity 6.09); MTNR1A (cellular pActivity 5.97); NQO2 (biochemical pActivity 8.96; cellular pActivity 8.92) -> PD119363
MTNR1B (cellular pActivity 7.04); MTNR1A (partial agonist; biochemical pActivity 8.9; cellular pActivity 8.93) -> AAE-M-PBP-amine
MTNR1B (cellular pActivity 7.29); MTNR1A (partial agonist; biochemical pActivity 9.3; cellular pActivity 8.42) -> CBOBNEA
MTNR1B (cellular pActivity 7.36) -> CHEMBL3580926
MTNR1B (cellular pActivity 7.6); MTNR1A (cellular pActivity 7.02) -> PD242083
MTNR1B (cellular pActivity 7.62); MTNR1A (cellular pActivity 7.72); NQO2 (biochemical pActivity 9.74; cellular pActivity 9.7) -> PD119365
MTNR1B (cellular pActivity 7.76); MTNR1A (cellular pActivity 7.2) -> PD242016
MTNR1B (cellular pActivity 8.02); MTNR1A (cellular pActivity 8.44) -> PD241851
MTNR1B (cellular pActivity 8.12); MTNR1A (cellular pActivity 6.67) -> PD080742
MTNR1B (cellular pActivity 8.12); MTNR1A (cellular pActivity 7.42) -> PD090978
MTNR1B (cellular pActivity 8.43); MTNR1A (cellular pActivity 8.38) -> PD241911
MTNR1B (cellular pActivity 8.47); MTNR1A (cellular pActivity 5.86) -> PD090986
MTNR1B (cellular pActivity 8.56); MTNR1A (cellular pActivity 8.95) -> Beta,beta-dimethylmelatonin
MTNR1B (cellular pActivity 8.72); MTNR1A (cellular pActivity 8.27) -> PD243551
MTNR1B (cellular pActivity 8.73); MTNR1A (cellular pActivity 8.23) -> PD091006
MTNR1B (cellular pActivity 8.8); MTNR1A (cellular pActivity 7.96) -> ICX5600002
MTNR1B (cellular pActivity 9.07); MTNR1A (agonist; biochemical pActivity 10.5; cellular pActivity 10.27) -> difluoroagomelatine
MTNR1B (cellular pActivity 9.42); MTNR1A (cellular pActivity 10.0) -> ICX5600001
MTNR1B (cellular pActivity 9.44); MTNR1A (cellular pActivity 9.62) -> PD241830
